Organism: Rattus norvegicus
Source: PathWhiz, Enrichment Map gene sets
Note: members projected from human orthologs

Genes (7):
Acaa2, Echs1, Hadha, Hadhb, Hsd17b10, Mecr, Ppt1

Pathway: Long-Chain-3-Hydroxyacyl-CoA Dehydrogenase Deficiency (LCHAD)
Identifier: PW000520
